GO term: chloride transport
Species: Candida tropicalis MYA-3404
Database: Gene Ontology annotations
Description: The directed movement of chloride into, out of or within a cell, or between cells, by means of some agent such as a transporter or pore.
Identifier: GO:0006821
Parent terms: is a monoatomic anion transport; is a inorganic anion transport
Aspect: biological process
Evidence codes: IEA electronic annotation

Genes annotated directly: acts upstream of or within, IEA (4):
CTRG_02313, CTRG_02741, GEF2, TRK1
